microRNA set: GAGUUCA
Species: Gallus gallus
Database: miEAA, miRBase Seed family mature

microRNAs (1):
gga-miR-6546-3p
